ID
Homo sapiens, Institute of Bioinformatics, Enrichment Map gene sets

Genes (17):
TCF3 ATF3 ID2 ELK3 HES1 RBL2 RB1 CDK2 RBL1 PSMD4 PAX5 MYF5 MYOD1 ID3 ID4 TCF7L2 ID1
